# regulation of toll-like receptor 9 signaling pathway

Organism: Sus scrofa
Source: Gene Ontology annotations
Aspect: biological process
Evidence codes: IEA electronic annotation

Any process that modulates the frequency, rate, or extent of toll-like receptor 9 signaling pathway.

Genes annotated directly (1):
- LOC100158069 (Fc receptor-like protein 3): involved in, IEA

Further genes annotated to more specific terms (17):
- ADCY7 (adenylate cyclase 7)
- HMGB1 (high mobility group box 1)
- MSR1 (macrophage scavenger receptor 1)
- PLD3 (phospholipase D family member 3)
- PLD4 (phospholipase D family member 4)
- PPT1 (palmitoyl-protein thioesterase 1)
- PTPN22 (protein tyrosine phosphatase non-receptor type 22)
- RAB7B (RAB7B, member RAS oncogene family)
- RSAD2 (radical S-adenosyl methionine domain containing 2)
- RTN4 (reticulon 4)
- SLC15A4 (solute carrier family 15 member 4)
- SYK (spleen associated tyrosine kinase)
- TASL (TLR adaptor interacting with endolysosomal SLC15A4)
- TLR7 (toll like receptor 7)
- TLR8 (toll like receptor 8)
- TLR9 (toll like receptor 9)
- ZDHHC3 (zinc finger DHHC-type palmitoyltransferase 3)

Identifier: GO:0034163
Synonyms: regulation of TLR9 signaling pathway; regulation of toll-like receptor 9 signalling pathway
Parent terms: is a regulation of cytoplasmic pattern recognition receptor signaling pathway
Regulates: regulates toll-like receptor 9 signaling pathway
Child terms with annotated genes: negative regulation of toll-like receptor 9 signaling pathway (4); positive regulation of toll-like receptor 9 signaling pathway (13)
